transposase activity
Danio rerio, Gene Ontology annotations

Catalysis of the transposition of transposable elements or transposons. Transposases are involved in recombination required for transposition and are site-specific for the transposon/transposable element.

Identifier: GO:0004803
Parent terms: is a catalytic activity, acting on DNA
Aspect: molecular function
Evidence codes: IBA biological aspect of ancestor; IEA electronic annotation

Genes annotated directly (1):
- pgbd5 (piggyBac transposable element derived 5): enables, IEA; IBA
